CACNG1 (Homo sapiens): relations recorded in curated interaction databases

CACNG1 interacts with AACS (BioGRID) [PMID 33961781]; ADGRE5 (BioGRID) [PMID 33961781]; AGPAT4 (BioGRID) [PMID 33961781]; ALG5 (BioGRID) [PMID 33961781]; ATL2 (BioGRID) [PMID 33961781]; BIK (IntAct) [PMID 32296183]; CCDC51 (BioGRID) [PMID 33961781]; CPLX4 (IntAct/BioGRID) [PMID 32296183]; CRELD1 (BioGRID) [PMID 33961781]; CYB5R1 (BioGRID) [PMID 33961781]; DEGS1 (BioGRID) [PMID 33961781]; ELOVL2 (BioGRID) [PMID 33961781]; ELOVL5 (BioGRID) [PMID 33961781]; ERVFRD-1 (IntAct) [PMID 32296183]; FFAR2 (IntAct/BioGRID) [PMID 32296183]; FITM2 (BioGRID) [PMID 33961781]; FNDC9 (IntAct) [PMID 32296183]; GAD2 (IntAct/BioGRID) [PMID 32296183]; GPAT3 (BioGRID) [PMID 33961781]; GPRC5C (BioGRID) [PMID 33961781]; GPX8 (IntAct/BioGRID) [PMID 32296183]; HSD17B13 (IntAct/BioGRID) [PMID 32296183]; IGSF3 (BioGRID) [PMID 33961781]; LGALS3 (BioGRID) [PMID 33961781]; LMBR1 (BioGRID) [PMID 33961781].
CACNG1 interacts with LMNA (BioGRID) [PMID 24623722]; MBLAC2 (BioGRID) [PMID 33961781]; MFSD1 (BioGRID) [PMID 33961781]; MFSD8 (BioGRID) [PMID 33961781]; MGST3 (IntAct/BioGRID) [PMID 32296183]; MUC1 (IntAct/BioGRID) [PMID 32296183]; ODF4 (IntAct/BioGRID) [PMID 32296183]; RAB35 (BioGRID) [PMID 33961781]; RAB4A (BioGRID) [PMID 33961781]; REEP4 (IntAct) [PMID 32296183]; SLC7A2 (BioGRID) [PMID 33961781]; THAP4 (IntAct/BioGRID) [PMID 32296183]; TLCD4 (IntAct/BioGRID) [PMID 32296183]; TMEM120B (BioGRID) [PMID 33961781]; TMEM222 (BioGRID) [PMID 33961781]; TMEM45B (IntAct/BioGRID) [PMID 32296183]; VAPA (IntAct/BioGRID) [PMID 25416956, 32296183]; XPO4 (BioGRID) [PMID 33961781]; ZC2HC1B (BioGRID) [PMID 33961781].
CACNG1 is in a complex with CACNA1S (IntAct) [PMID 14681455, 15111104, 16382099]; CACNB1 (IntAct) [PMID 14681455, 15111104, 16382099].